# MEF2B (myocyte enhancer factor 2B)

Organism: Homo sapiens
Source: TransmiR v3, ChIP-seq

Level 1: binding at a predicted promoter (232):
hsa-mir-6737, hsa-mir-6883, hsa-mir-6738, hsa-mir-4489, hsa-mir-4499, hsa-mir-6724-3, hsa-mir-5190, hsa-mir-7845, hsa-mir-197, hsa-mir-4487, hsa-mir-4269, hsa-mir-4645, hsa-mir-4755, hsa-mir-580, hsa-mir-25, hsa-mir-1282, hsa-mir-10a, hsa-mir-3621, hsa-mir-492, hsa-mir-4521, hsa-mir-6843, hsa-mir-4657, hsa-mir-19b-1, hsa-mir-6787, hsa-mir-3199-1,
hsa-mir-4315-1, hsa-mir-3691, hsa-mir-6859-2, hsa-mir-6529, hsa-mir-29b-2, hsa-mir-4654, hsa-mir-6513, hsa-mir-486-1, hsa-mir-6822, hsa-mir-9898, hsa-mir-613, hsa-mir-3680-1, hsa-mir-1233-1, hsa-mir-584, hsa-mir-3934, hsa-mir-762, hsa-mir-5196, hsa-mir-222, hsa-mir-4751, hsa-mir-30d, hsa-mir-6125, hsa-mir-5188, hsa-mir-1271, hsa-mir-378i, hsa-mir-200c,
hsa-mir-27b, hsa-mir-29c, hsa-mir-548p, hsa-mir-548h-2, hsa-mir-6075, hsa-mir-3166, hsa-mir-5010, hsa-mir-20a, hsa-mir-132, hsa-mir-5708, hsa-mir-5787, hsa-mir-548aq, hsa-mir-4443, hsa-mir-3140, hsa-mir-4530, hsa-mir-7112, hsa-mir-3173, hsa-mir-6719, hsa-mir-5693, hsa-mir-6871, hsa-mir-6745, hsa-mir-4486, hsa-mir-27a, hsa-mir-7852, hsa-mir-6753,
hsa-mir-4453, hsa-mir-7109, hsa-mir-556, hsa-mir-616, hsa-mir-4465, hsa-mir-6774, hsa-mir-22, hsa-mir-4324, hsa-mir-6728, hsa-mir-615, hsa-mir-614, hsa-mir-4537, hsa-mir-3652, hsa-mir-3183, hsa-mir-4538, hsa-mir-548e, hsa-mir-605, hsa-mir-10523, hsa-mir-6515, hsa-mir-92a-1, hsa-mir-212, hsa-mir-6073, hsa-mir-10b, hsa-mir-3137, hsa-mir-4740,
hsa-mir-3926-1, hsa-mir-8059, hsa-mir-4448, hsa-mir-18a, hsa-mir-3925, hsa-mir-661, hsa-mir-4451, hsa-mir-8072, hsa-mir-3143, hsa-mir-632, hsa-mir-3145, hsa-mir-24-2, hsa-mir-5571, hsa-mir-1302-5, hsa-mir-4420, hsa-mir-4736, hsa-mir-12136, hsa-mir-28, hsa-mir-4640, hsa-mir-4672, hsa-mir-4496, hsa-mir-1470, hsa-mir-486-2, hsa-mir-6797, hsa-mir-4439,
hsa-mir-3975, hsa-mir-765, hsa-mir-6516, hsa-mir-6724-1, hsa-mir-4760, hsa-mir-4539, hsa-mir-3681, hsa-mir-1976, hsa-mir-23a, hsa-mir-6886, hsa-mir-6762, hsa-mir-17, hsa-mir-221, hsa-mir-10392, hsa-mir-619, hsa-mir-568, hsa-mir-422a, hsa-mir-4647, hsa-mir-4511, hsa-mir-4437, hsa-mir-582, hsa-mir-6084, hsa-mir-4493, hsa-mir-4446, hsa-mir-6761,
hsa-mir-7844, hsa-mir-2278, hsa-mir-1284, hsa-mir-6889, hsa-mir-6076, hsa-mir-24-1, hsa-mir-6880, hsa-mir-5572, hsa-mir-7-1, hsa-mir-1296, hsa-mir-484, hsa-mir-551a, hsa-mir-4425, hsa-mir-3614, hsa-mir-1293, hsa-mir-3666, hsa-mir-5591, hsa-mir-181c, hsa-mir-19a, hsa-mir-548at, hsa-mir-4477b, hsa-mir-3714, hsa-mir-330, hsa-mir-3675, hsa-mir-651,
hsa-mir-6514, hsa-mir-93, hsa-mir-23b, hsa-mir-711, hsa-mir-10401, hsa-mir-10396a, hsa-mir-548bb, hsa-mir-3661, hsa-mir-4505, hsa-mir-6796, hsa-mir-1305, hsa-mir-4659b, hsa-mir-151a, hsa-mir-26b, hsa-mir-3648-2, hsa-mir-3679, hsa-mir-4655, hsa-mir-1278, hsa-mir-4513, hsa-mir-223, hsa-mir-3155a, hsa-mir-4708, hsa-mir-4796, hsa-mir-4477a, hsa-mir-621,
hsa-mir-6081, hsa-mir-6814, hsa-mir-139, hsa-mir-8085, hsa-mir-1260b, hsa-mir-4526, hsa-mir-4507, hsa-mir-5093, hsa-mir-3648-1, hsa-mir-30b, hsa-mir-548l, hsa-mir-5690, hsa-mir-1302-8, hsa-mir-1302-10, hsa-mir-3188, hsa-mir-4256, hsa-mir-3674, hsa-mir-1257, hsa-mir-4492, hsa-mir-4285, hsa-mir-4317, hsa-mir-1825, hsa-mir-107, hsa-mir-2276, hsa-mir-6505,
hsa-mir-3170, hsa-mir-3919, hsa-mir-4710, hsa-mir-3150b, hsa-mir-181d, hsa-mir-141, hsa-mir-106b

Level 2: binding at a promoter supported by high-throughput data (89):
hsa-let-7i, hsa-mir-1180, hsa-mir-1200, hsa-mir-1248, hsa-mir-1254-1, hsa-mir-1255b-2, hsa-mir-129-1, hsa-mir-1294, hsa-mir-1302-4, hsa-mir-1304, hsa-mir-1343, hsa-mir-142, hsa-mir-146a, hsa-mir-155, hsa-mir-191, hsa-mir-2355, hsa-mir-3115, hsa-mir-3119-2, hsa-mir-3142, hsa-mir-3199-2, hsa-mir-324, hsa-mir-342, hsa-mir-3650, hsa-mir-3654, hsa-mir-3657,
hsa-mir-3909, hsa-mir-3942, hsa-mir-425, hsa-mir-4315-2, hsa-mir-4438, hsa-mir-4450, hsa-mir-4452, hsa-mir-4457, hsa-mir-4506, hsa-mir-4518, hsa-mir-4641, hsa-mir-4642, hsa-mir-4653, hsa-mir-4685, hsa-mir-4723, hsa-mir-4738, hsa-mir-4745, hsa-mir-4748, hsa-mir-4782, hsa-mir-4802, hsa-mir-5001, hsa-mir-5088, hsa-mir-5091, hsa-mir-548ah, hsa-mir-548aw,
hsa-mir-548d-1, hsa-mir-553, hsa-mir-564, hsa-mir-5695, hsa-mir-5702, hsa-mir-593, hsa-mir-604, hsa-mir-629, hsa-mir-630, hsa-mir-638, hsa-mir-641, hsa-mir-6730, hsa-mir-6755, hsa-mir-6758, hsa-mir-6759, hsa-mir-6766, hsa-mir-6790, hsa-mir-6793, hsa-mir-6801, hsa-mir-6802, hsa-mir-6803, hsa-mir-6804, hsa-mir-6805, hsa-mir-6827, hsa-mir-6831,
hsa-mir-6835, hsa-mir-6847, hsa-mir-6852, hsa-mir-6853, hsa-mir-6859-3, hsa-mir-6866, hsa-mir-6878, hsa-mir-6879, hsa-mir-6882, hsa-mir-6885, hsa-mir-7160, hsa-mir-7847, hsa-mir-92b, hsa-mir-938
